Mzt1
Mus musculus, miEAA, miRTarBase mature

microRNAs (19):
- mmu-miR-10a-5p
- mmu-miR-10b-5p
- mmu-miR-1194
- mmu-miR-1195
- mmu-miR-1199-5p
- mmu-miR-139-5p
- mmu-miR-1912-3p
- mmu-miR-298-5p
- mmu-miR-3089-5p
- mmu-miR-339-5p
- mmu-miR-363-5p
- mmu-miR-431-5p
- mmu-miR-5135
- mmu-miR-665-3p
- mmu-miR-669e-5p
- mmu-miR-694
- mmu-miR-706
- mmu-miR-709
- mmu-miR-876-5p
